positive regulation of G protein-coupled receptor signaling pathway
Homo sapiens, Harmonizome dataset GO Biological Process Annotations 2025

Link: http://amigo.geneontology.org/amigo/term/GO:0045745
Set type: biological process
Association: gene-biological process associations from curated gene annotations
Measurement: association by literature curation

Genes (29):
ACP3, APP, C3, CAV2, CCL5, CHGA, DRD3, EDN1, GPER1, GSK3A, HIF1A, KLK14, KLK5, KLK6, LRRK2, MRAP, MRAP2, NANOS1, NECAB2, NRXN1, PDE6G, PDE6H, PHB1, POMC, PRKCA,
SLC39A14, TTF2, UCMA, VPS35
